Organism: Mus musculus
Source: RegNetwork

Targets (1):
- Pou5f1 (POU domain, class 5, transcription factor 1)

Regulator: Tfe3 (transcription factor E3)
